Relations of Homo sapiens NRIP2 in MSigDB transcription factor motif sets, through Pathway Commons

NRIP2 has its expression controlled by MEIS1; TFCP2; ZNF384.